# leukotriene metabolic process

Organism: Sus scrofa
Source: Gene Ontology annotations
Aspect: biological process
Evidence codes: IEA electronic annotation; ISS sequence or structural similarity

The chemical reactions and pathways involving leukotriene, a pharmacologically active substance derived from a polyunsaturated fatty acid, such as arachidonic acid.

Genes annotated directly (2):
- DPEP1 (dipeptidase 1): involved in, IEA; ISS
- CPA1 (carboxypeptidase A1): involved in, ISS

Genes annotated directly: involved in, IEA (7):
ABCC10, LTA4H, DPEP2, LTC4S, MGST3, ALOX5AP, MGST2

Further genes annotated to more specific terms (6):
ALOX12, ALOX5, GGT5, PLA2G1B, PLA2G5, PTGR1

Identifier: GO:0006691
Synonyms: leukotriene metabolism
Parent terms: is a icosanoid metabolic process
Child terms with annotated genes: leukotriene biosynthetic process (8); leukotriene catabolic process (2); leukotriene B4 metabolic process (1); leukotriene A4 metabolic process (2)
